# structural constituent of tooth enamel

Organism: Rattus norvegicus
Source: Gene Ontology annotations
Aspect: molecular function
Evidence codes: IBA biological aspect of ancestor; IDA direct assay; IEA electronic annotation; ISO sequence orthology; TAS traceable author statement

The action of a molecule that contributes to the structural integrity of tooth enamel.

Genes annotated directly (3):
- Enam (enamelin): enables, IBA; ISO
- Ambn (ameloblastin): enables, TAS PMID:8797107; IEA
- Amelx (amelogenin, X-linked): enables, IDA PMID:16674699; TAS PMID:8600184; IBA; IEA; 1 more

Identifier: GO:0030345
Parent terms: is a extracellular matrix structural constituent conferring compression resistance
